Organism: Xenopus laevis
Source: Xenbase phenotype annotations

Genes whose perturbation gives this phenotype (2):
- six1.L (SIX homeobox 1 L homeolog): mRNA injection PMID:31980437
- six1.S (SIX homeobox 1 S homeolog): mRNA injection PMID:31980437

Phenotype: decreased size of the lateral semicircular canal
An abnormal reduction in the size of the lateral semicircular canal.
Identifier: XPO:0129346
Synonyms: abnormally small lateral semicircular canal
